# uremia

Organism: Saccharomyces cerevisiae S288C
Source: Alliance of Genome Resources disease annotations
Evidence codes: IEA electronic annotation

A clinical syndrome associated with the retention of renal waste products or uremic toxins in the blood. It is usually the result of RENAL INSUFFICIENCY. Most uremic toxins are end products of protein or nitrogen CATABOLISM, such as UREA or CREATININE. Severe uremia can lead to multiple organ dysfunctions with a constellation of symptoms.

Associated genes (5):
- GDB1 (bifunctional 4-alpha-glucanotransferase/amylo-alpha-1,6-glucosidase): implicated via orthology, IEA based on Agl (Rno)
- NOP13 (Nop13p): implicated via orthology, IEA based on Hnrnpd (Rno)
- PHO8 (alkaline phosphatase PHO8): marker via orthology, IEA based on Alpl (Rno)
- HOS4 (Hos4p): implicated via orthology, IEA based on Anks6 (Rno)
- NSR1 (Nsr1p): implicated via orthology, IEA based on Hnrnpd (Rno)

Identifier: DOID:4676
Synonyms: uremia of renal origin; uremias
Parent terms: is a kidney failure
